Multiple stress-1 iModulon
Pseudomonas putida KT2440, iModulonDB, dataset precise321

Function: Multiple stress response
Category: Stress
Method: independent component analysis of an RNA expression compendium
Expression variance explained: 3.38%

Member genes:
- PP_0181: conserved protein of unknown function [Function unknown]
- PP_0273: conserved protein of unknown function [Function unknown]
- PP_0318: conserved protein of unknown function
- PP_0319: conserved protein of unknown function [Cell cycle control, cell division, chromosome partitioning]
- rpe (PP_0415): ribulose-5-phosphate 3-epimerase [Carbohydrate transport and metabolism]
- coq (PP_0427): 2-nonaprenyl-3-methyl-6-methoxy-1,4-benzoquinol hydroxylase [Coenzyme transport and metabolism]
- PP_0431: conserved membrane protein of unknown function [Function unknown]
- fdoG (PP_0489): formate dehydrogenase-O major subunit [Energy production and conversion]
- PP_0563: Response regulator [Signal transduction mechanisms]
- PP_0585: putative metal-sensitive transcriptional regulator, MerR family [Transcription]
- cadA-II (PP_0586): cadmium translocating P-type ATPase [Inorganic ion transport and metabolism]
- clpB (PP_0625): Chaperone protein ClpB [Post-translational modification, protein turnover, and chaperones]
- norR (PP_0807): DNA-binding transcriptional dual regulator (NO) [Transcription]
- arcB (PP_1000): ornithine carbamoyltransferase, catabolic [Amino acid transport and metabolism]
- arcA (PP_1001): arginine deiminase [Amino acid transport and metabolism]
- arcD-I (PP_1002): arginine/ornithine antiporter [Amino acid transport and metabolism]
- arcD-II (PP_1003): arginine/ornithine antiporter [Amino acid transport and metabolism]
- PP_1130: conserved protein of unknown function
- dps (PP_1210): DNA-binding stress protein [Inorganic ion transport and metabolism]
- PP_1211: conserved protein of unknown function [Function unknown]
- pcaR (PP_1375): transcription regulatory protein (pca regulon) [Transcription]
- PP_1407: Sulfate transporter [Inorganic ion transport and metabolism]
- PP_1500: putative Lipoprotein [Function unknown]
- PP_1501: conserved protein of unknown function
- fpr-I (PP_1638): ferredoxin--NADP(+) reductase [Energy production and conversion]
- PP_1729: conserved protein of unknown function
- PP_2010: Cytochrome b561 [Energy production and conversion]
- PP_2107: conserved protein of unknown function [Post-translational modification, protein turnover, and chaperones]
- PP_2108: conserved protein of unknown function [Function unknown]
- PP_2115: conserved protein of unknown function
- PP_2161: conserved protein of unknown function [Function unknown]
- PP_2187: Universal stress protein family [Signal transduction mechanisms]
- rbsD (PP_2459): ribose pyranase [Carbohydrate transport and metabolism]
- PP_2874: conserved protein of unknown function
- PP_5591: conserved protein of unknown function [Energy production and conversion]
- PP_3234: Heat shock protein, HSP20 family [Post-translational modification, protein turnover, and chaperones]
- PP_3580: conserved protein of unknown function [Function unknown]
- PP_3610: conserved protein of unknown function [Replication, recombination and repair]
- PP_3640: Transcriptional regulator, AraC family [Transcription]
- PP_3661: conserved membrane protein of unknown function, UPF0324 family [Function unknown]
- alr (PP_3722): Alanine racemase [Cell wall/membrane/envelope biogenesis]
- aruI (PP_3723): putative 2-ketoarginine decarboxylase AruI [Amino acid transport and metabolism]
- PP_3822: Cytochrome c family protein [Energy production and conversion]
- PP_3823: Cytochrome c-type protein [Energy production and conversion]
- adhP (PP_3839): short-chain alcohol dehydrogenase [Function unknown]
- yfbS (PP_3931): putative transporter [Inorganic ion transport and metabolism]
- PP_4103: Low-affinity inorganic phosphate transporter [Inorganic ion transport and metabolism]
- PP_4115: conserved exported protein of unknown function [Intracellular trafficking, secretion, and vesicular transport]
- PP_4249: conserved protein of unknown function [Function unknown]
- ccoN-I (PP_4250): cytochrome c oxidase subunit I, cbb3-type [Energy production and conversion]
- ccmE (PP_4323): Cytochrome c-type biogenesis protein CcmE [Post-translational modification, protein turnover, and chaperones]
- ccmD (PP_4324): Heme exporter protein D [Intracellular trafficking, secretion, and vesicular transport]
- ccmC (PP_4325): protoheme IX reservoir complex subunit [Post-translational modification, protein turnover, and chaperones]
- cidB (PP_4625): anti-holin regulator of holin CidA [Cell wall/membrane/envelope biogenesis]
- PP_4870: Azurin [Energy production and conversion]
- PP_5189: conserved protein of unknown function
- yhiI (PP_5206): putative translation-related protein [Cell wall/membrane/envelope biogenesis]
- rbbA (PP_5207): ribosome-associated ATPase [Defense mechanisms]
